endoplasmic reticulum tubular network
Schizosaccharomyces pombe, Gene Ontology annotations

A subcompartment of the endoplasmic reticulum consisting of tubules having membranes with high curvature in cross-section.

Identifier: GO:0071782
Synonyms: ER tubular network
Parent terms: is a endoplasmic reticulum subcompartment
Child terms with annotated genes: cortical endoplasmic reticulum (29); endoplasmic reticulum tubular network membrane (7)
Aspect: cellular component
Evidence codes: IBA biological aspect of ancestor; IDA direct assay

Genes annotated directly (2):
- lnp1 (protein lunapark): is active in, IBA
- tts1 (tetra-spanning protein 1): is active in, IDA PMID:25103238

Further genes annotated to more specific terms (28):
- tcb2 (tricalbin, C2 domain protein (phospholipid binding) ER-plasma membrane tethering protein Tcb2)
- hob2 (protein hob2)
- tcb1 (tricalbin, C2 domain protein (phospholipid binding) ER-plasma membrane tethering protein Tcb1)
- are2 (acyl-coA-sterol acyltransferase Are2)
- ltc1 (sterol transfer protein Ltc1)
- ole1 (acyl-coA desaturase)
- scs22 (VAMP/synaptobrevin-associated protein family protein)
- osh3 (sterol transfer protein Osh3)
- dga1 (diacylglycerol O-acyltransferase Dga1)
- duc1 (protein duc1)
- yop1 (ER membrane protein DP1/Yop1)
- ost4 (oligosaccharyltransferase subunit Ost4)
- scs2 (VAP family protein)
- ltc2 (BAR and PH domain-containing protein)
- msy1 (MS ion channel protein 1)
- are1 (acyl-coA-sterol acyltransferase Are1)
- plh1 (phospholipid--diacylglycerol acyltransferase Plh1)
- ost1 (dolichyl-diphosphooligosaccharide--protein glycosyltransferase Ost1)
- ist2 (transporter Ist2)
- sec63 (translocation subcomplex subunit Sec63)
- rtn1 (reticulon Rtn1)
- cho2 (phosphatidylethanolamine N-methyltransferase Cho2)
- ice2 (family protein ICE2)
- bip1 (ER heat shock protein BiP)
- tcb3 (tricalbin)
- erg11 (sterol 14-demethylase)
- msy2 (MS ion channel protein 2)
- osh6 (oxysterol binding protein)
